Organism: Homo sapiens
Source: DisGeNET, curated associations
Class: Disease or Syndrome

Associated genes (52):
- MX1 (MX dynamin like GTPase 1): score 0.40; CTD; 1 papers
- IFITM3 (interferon induced transmembrane protein 3): score 0.40; CTD; 1 papers
- RIGI (RNA sensor RIG-I): score 0.40; CTD; 1 papers
- CXCL10 (C-X-C motif chemokine ligand 10): score 0.38; CTD; 1 papers
- IRF7 (interferon regulatory factor 7): score 0.37; CTD; 1 papers
- LAMP3 (lysosome associated membrane protein 3): score 0.36; CTD; 1 papers
- CCL2 (C-C motif chemokine ligand 2): score 0.34; CTD; 1 papers
- EIF2AK2 (eukaryotic translation initiation factor 2 alpha kinase 2): score 0.33; CTD; 1 papers
- STAT1 (signal transducer and activator of transcription 1): score 0.33; CTD; 1 papers
- TNFSF10 (TNF superfamily member 10): score 0.33; CTD; 1 papers
- ISG15 (ISG15 ubiquitin like modifier): score 0.33; CTD; 1 papers
- IFIH1 (interferon induced with helicase C domain 1): score 0.33; CTD; 1 papers
- RSAD2 (radical S-adenosyl methionine domain containing 2): score 0.33; CTD; 1 papers
- ATF3 (activating transcription factor 3): score 0.31; CTD; 1 papers
- OAS1 (2'-5'-oligoadenylate synthetase 1): score 0.31; CTD; 1 papers
- OAS2 (2'-5'-oligoadenylate synthetase 2): score 0.31; CTD; 1 papers
- PLSCR1 (phospholipid scramblase 1): score 0.31; CTD; 1 papers
- IFIT5 (interferon induced protein with tetratricopeptide repeats 5): score 0.31; CTD; 1 papers
- SERPING1 (serpin family G member 1): score 0.30; CTD; 1 papers
- IFI6 (interferon alpha inducible protein 6): score 0.30; CTD; 1 papers
- GBP1 (guanylate binding protein 1): score 0.30; CTD; 1 papers
- IFI27 (interferon alpha inducible protein 27): score 0.30; CTD; 1 papers
- IFI35 (interferon induced protein 35): score 0.30; CTD; 1 papers
- IFIT2 (interferon induced protein with tetratricopeptide repeats 2): score 0.30; CTD; 1 papers
- IFIT1 (interferon induced protein with tetratricopeptide repeats 1): score 0.30; CTD; 1 papers
- IFIT3 (interferon induced protein with tetratricopeptide repeats 3): score 0.30; CTD; 1 papers
- LY6E (lymphocyte antigen 6 family member E): score 0.30; CTD; 1 papers
- MX2 (MX dynamin like GTPase 2): score 0.30; CTD; 1 papers
- OAS3 (2'-5'-oligoadenylate synthetase 3): score 0.30; CTD; 1 papers
- CCL8 (C-C motif chemokine ligand 8): score 0.30; CTD; 1 papers
- SIGLEC1 (sialic acid binding Ig like lectin 1): score 0.30; CTD; 1 papers
- TNFAIP6 (TNF alpha induced protein 6): score 0.30; CTD; 1 papers
- XIST (X inactive specific transcript): score 0.30; CTD; 1 papers
- OASL (2'-5'-oligoadenylate synthetase like): score 0.30; CTD; 1 papers
- UBE2L6 (ubiquitin conjugating enzyme E2 L6): score 0.30; CTD; 1 papers
- SLC22A8 (solute carrier family 22 member 8): score 0.30; CTD; 1 papers
- SCO2 (synthesis of cytochrome C oxidase 2): score 0.30; CTD; 1 papers
- TRIM22 (tripartite motif containing 22): score 0.30; CTD; 1 papers
- IFI44 (interferon induced protein 44): score 0.30; CTD; 1 papers
- IFI44L (interferon induced protein 44 like): score 0.30; CTD; 1 papers
- TREX1 (three prime repair exonuclease 1): score 0.30; CTD; 1 papers
- TDRD7 (tudor domain containing 7): score 0.30; CTD; 1 papers
- TOR1B (torsin family 1 member B): score 0.30; CTD; 1 papers
- HERC5 (HECT and RLD domain containing E3 ubiquitin protein ligase 5): score 0.30; CTD; 1 papers
- XAF1 (XIAP associated factor 1): score 0.30; CTD; 1 papers
- SAMD9 (sterile alpha motif domain containing 9): score 0.30; CTD; 1 papers
- ZCCHC2 (zinc finger CCHC-type containing 2): score 0.30; CTD; 1 papers
- HERC6 (HECT and RLD domain containing E3 ubiquitin protein ligase family member 6): score 0.30; CTD; 1 papers
- DDX60 (DExD/H-box helicase 60): score 0.30; CTD; 1 papers
- RTP4 (receptor transporter protein 4): score 0.30; CTD; 1 papers
- PARP12 (poly(ADP-ribose) polymerase family member 12): score 0.30; CTD; 1 papers
- APOL6 (apolipoprotein L6): score 0.30; CTD; 1 papers

Disease: Influenza
UMLS: C0021400
